Set: malignant mesothelioma
Species: Homo sapiens
Database: Harmonizome dataset GWASdb SNP-Disease Associations
Description: A cell type cancer that has_material_basis_in mesothelial tissue. (Human Disease Ontology, DOID_1790)
Link: http://jjwanglab.org/gwasdb/gwasdb2/gwasdb2/go_trait/DOID:1790
Set type: disease
Association: gene-disease associations by manual GWAS curation
Measurement: genetic association by data aggregation from genome-wide association and other genetic association studies

Genes (13):
CRTAM, RASGRF2, PVT1, SDK1, SLC7A14, THRB, LINGO2, PLGRKT, MMP14, CEP350, ADAMTS2, ETV1, SHC4
